# KLF2 (KLF transcription factor 2)

Organism: Homo sapiens
Source: TFLink, small-scale evidence

Targets (13):
- CCR5 (C-C motif chemokine receptor 5): inferred by curator [TRRUST]; PMID 29087512, 22988032
- CCR7 (C-C motif chemokine receptor 7): inferred by curator [TRRUST]; PMID 20146713, 29087512
- CDKN1A (cyclin dependent kinase inhibitor 1A): inferred by curator [TRRUST]; PMID 29087512, 15361832
- CXCR4 (C-X-C motif chemokine receptor 4): inferred by curator [TRRUST]; PMID 19671192, 29087512
- FABP5 (fatty acid binding protein 5): inferred by curator [TRRUST]; PMID 29087512, 20424164
- IL2 (interleukin 2): inferred by curator [TRRUST]; PMID 16116194, 29087512
- NANOS3 (nanos C2HC-type zinc finger 3): inferred by curator [TRRUST]; PMID 29087512, 22987017
- NOS3 (nitric oxide synthase 3): inferred by curator [KEGG_via_DoRothEA, TRRUST]; PMID 29087512, 22987017, 27899662
- PPARG (peroxisome proliferator activated receptor gamma): inferred by curator [TRRUST]; PMID 29087512, 20693579
- SELL (selectin L): inferred by curator [TRRUST]; PMID 20146713, 29087512
- THBD (thrombomodulin): inferred by curator [KEGG_via_DoRothEA, TRRUST]; PMID 29087512, 27899662, 19661484
- VAV1 (vav guanine nucleotide exchange factor 1): inferred by curator [FANTOM4_via_DoRothEA]; PMID 11750135, 20211142
- WEE1 (WEE1 G2 checkpoint kinase): inferred by curator [TRRUST]; PMID 15735666, 29087512
